# abnormal locomotor activation

Organism: Mus musculus (genes given as human orthologs)
Source: Harmonizome dataset MPO Gene-Phenotype Associations
Set type: phenotype
Association: gene-phenotype associations from phenotyping studies of knockout mice
Measurement: association by various assays depending on phenotype

altered ability or desire of an animal to initiate locomotor activity (Mammalian Phenotype Ontology, MP_0003313)

Genes (765):
A2M, AAAS, AADAT, ABCA2, ABCA3, ABCD1, ABCD2, ABCG1, ABHD12, ABL2, ACOT13, ACP2, ACTA1, ACTL6B, ADCY5, ADCYAP1, ADCYAP1R1, ADGRG6, ADGRL2, ADGRL3, ADH7, ADIPOR1, ADIPOR2, ADORA2A, ADRA1D,
AGPAT2, AGRN, AGRP, AGT, AGTR2, AHI1, AKT1, ALS2, ANK3, ANKS1B, AP3B2, AP3D1, AP4E1, APAF1, APOD, APOE, APP, AQP1, AQP2, ARHGEF4, ARID4A, ARL6IP5, ARRDC3, ARSA, ARX,
ASCC3, ASIP, ASL, ASPA, ASPNAT, ASXL2, ATCAY, ATF2, ATG4C, ATM, ATOX1, ATP1A1, ATP1A2, ATP1A3, ATP2A2, ATP2B2, ATP5IF1, ATP7A, ATP8A1, ATRN, ATXN1, ATXN1L, ATXN2, ATXN3, ATXN7,
B3GALT2, BABAM2, BACE1, BAHCC1, BASP1, BAZ1B, BBS1, BCAT2, BCS1L, BDNF, BICC1, BMAL1, BRAF, BRCA1, BRPF1, BSX, BTBD9, BTD, C1QBP, CACNA1A, CACNA1B, CACNA1C, CACNA1G, CACNA1S, CACNA2D2,
CACNA2D3, CACNB4, CACNG2, CADPS2, CAMK2A, CAMK4, CANX, CARS2, CASP6, CASR, CAV1, CAVIN1, CBL, CCDC120, CCDC7, CCKAR, CCKBR, CCNYL1, CCR10, CD81, CDH23, CDK4, CDKL5, CDO1, CEBPA,
CELF4, CELSR1, CEP19, CER1, CERS1, CERS6, CES1, CFL2, CHAT, CHD2, CHD7, CHRD, CHRM1, CHRM4, CHRNA4, CHRNA7, CHRNB3, CHRNE, CHRNG, CHST3, CISD2, CKMT1A, CLCN3, CLCN6, CLK1,
CLN3, CLOCK, CLPP, CLSTN1, CLU, CNR1, CNTNAP1, CNTNAP2, COL10A1, COL19A1, COL4A3, COPS4, COQ9, COX4I1, CP, CPAP, CPE, CPEB3, CPLX2, CREB1, CREBBP, CREM, CRHR2, CRTC1, CSMD1,
CTNNB1, CTNS, CTSD, CYBB, CYP11A1, CYP19A1, CYP7A1, CYS1, DBP, DBT, DCR, DDC, DDIT3, DECR1, DES, DGAT1, DHCR7, DISC1, DKK3, DLG3, DLG4, DLL1, DLX2, DLX5, DMBX1,
DNAJC5, DOCK3, DOK7, DPCD, DRD1, DRD2, DRD3, DRD4, DRD5, DRG2, DST, DUSP1, EGR2, EHMT1, EIF2AK3, EIF4H, ELF3, ELFN1, ELK3, ELMOD1, ELOVL4, EN1, EN2, ENAH, EPCAM,
EPHA3, EPHA4, EPHB2, ERBB3, ERBB4, ERCC1, ERRFI1, ESPN, ESR1, ESR2, ESRP1, ETHE1, F5, FA2H, FAAH, FABP7, FAM117B, FAM20C, FBXO11, FBXO45, FECH, FEZ1, FEZF2, FGF14, FGF21,
FGF3, FGFRL1, FHL1, FKBP9, FMR1, FOS, FOXA2, FOXB1, FOXG1, FOXI1, FOXJ1, FOXO6, FOXP2, FOXP3, FTO, FXR2, GAA, GABBR1, GABBR2, GABRA1, GABRA3, GABRA5, GABRB2, GABRB3, GABRG2,
GALR2, GAN, GARS1, GATM, GBA1, GBX1, GCNT2, GDF15, GFI1, GFUS, GHSR, GIT1, GJB6, GJC2, GLB1, GLI2, GLRA1, GMNN, GNA11, GNAL, GNAO1, GNAS, GNG2, GOLM1, GPR21,
GPR37, GPR37L1, GPR50, GPR83, GPRASP1, GPRC5B, GRHL3, GRIA1, GRIA2, GRIA3, GRIA4, GRID2, GRIN1, GRIN2A, GRIN2B, GRIN2C, GRIN2D, GRIN3B, GRK5, GRK6, GRM1, GRM2, GRM5, GRPR, GSE1,
GSTA3, GSTM5, GTF2I, GTF2IRD1, H6PD, HAX1, HCN2, HCRT, HDAC2, HDAC4, HDGF, HEXA, HEXB, HFE, HIF1AN, HIP1, HIPK2, HMBS, HMGB1, HMGN1, HMOX1, HMX2, HMX3, HNF4G, HPRT1,
HRH1, HRH2, HRH3, HSD17B4, HTR1A, HTR1B, HTR2A, HTR2C, HTR6, HTRA2, HTT, HYDIN, ID2, ID4, IDS, IDUA, IFIT2, IFNG, IFT20, IGF2BP1, IL1R1, IL6, ILF3, IMPA1, INPP4A,
INPPL1, INS, IREB2, ITGB5, ITPKB, ITPRID2, JAG1, JAM3, KALRN, KANSL1, KCNB2, KCNH1, KCNIP3, KCNJ11, KCNJ12, KCNJ16, KCNJ6, KCNN2, KCNQ1, KIAA1549, KIF13A, KIF1A, KL, KLC2, KLHDC2,
KRT16, L1CAM, LACTB2, LAMA4, LAMB2, LCLAT1, LDLR, LEP, LEPR, LGALS8, LGI1, LIMK1, LIMK2, LMF1, LMNA, LMO4, LMX1A, LOC102723475, LOX, LPAR1, LPAR5, LRIG2, LRP4, LRP5, LRRC4,
LRRC7, LRRTM1, LRTOMT, LSAMP, LTN1, LYZ, MAFB, MAG, MAGED1, MAGEL2, MAOA, MAOB, MAP1B, MAP6, MAPK10, MAPK3, MAPT, MARK4, MBOAT7, MC2R, MC3R, MC4R, MCHR1, MCM2, MCOLN1,
MCOLN3, MECOM, MECP2, MFSD2A, MGLL, MID1, MINDY1, MIR128-2, MKKS, MMP14, MMUT, MN1, MPV17, MTM1, MUSK, MYCN, MYG1, MYH6, MYO6, MYO7A, MYOG, MYSM1, NBEA, NCF1, NCOA3,
NDUFS4, NEGR1, NEUROD1, NEUROG2, NFKB1, NIPSNAP1, NLGN3, NMU, NOS3, NOX3, NPAS3, NPAS4, NPC1, NPHP3, NPY, NPY1R, NPY2R, NPY6RP, NR1D2, NR4A2, NR4A3, NRCAM, NRG1, NSUN2, NT5E,
NTAN1, NTF3, NTRK2, NTSR1, OAT, OCA2, OGG1, OLIG2, OPA3, OPHN1, OPRD1, OPRM1, ORC4, OTC, OTOG, OTOP1, OXTR, P2RX7, PACS2, PARK7, PCDH15, PCK1, PCSK1N, PDE10A, PDE11A,
PDE1B, PDE6B, PDLIM5, PDPN, PDYN, PEDS1, PEX13, PEX2, PEX7, PGD, PHOX2A, PINK1, PITX3, PKD2L2, PLA2G6, PLAT, PLCB1, PLCB4, PLIN2, PLIN5, PLP1, PMP22, PNPLA6, POMC, POU2F2,
POU4F3, PPARG, PPARGC1A, PPARGC1B, PPM1F, PPP1R1B, PPP1R3B, PREX2, PRF1, PRKAR2B, PRKN, PRNP, PROKR2, PROP1, PROX1, PRPSAP2, PRSS12, PRSS50, PSAP, PSIP1, PSTPIP2, PTGER1, PTGER4, PTGES3, PTPN2,
PTPRA, PTPRF, PTPRG, PTS, PURA, PZP, QKI, RAB27A, RAD18, RAD23B, RAI1, RALBP1, RASD2, RB1, RBP4, RCAN2, RELN, RETREG3, RGS4, RGS7, RLN3, RND3, RORA, RTN4R, RYR1,
RYR3, SACK1G, SAMD4A, SCN1A, SCN3A, SCN8A, SCNN1A, SCNN1G, SELE, SELENOM, SELENON, SELENOP, SELP, SEPTIN8, SERPINA6, SETMAR, SEZ6, SGCG, SGF29, SH3GL2, SH3KBP1, SHANK1, SHANK2, SHANK3, SIGMAR1,
SIRT1, SIRT2, SIX1, SLC12A2, SLC12A5, SLC12A6, SLC13A5, SLC17A6, SLC17A8, SLC18A2, SLC18A3, SLC19A3, SLC1A1, SLC23A1, SLC25A38, SLC27A4, SLC32A1, SLC34A1, SLC38A10, SLC45A2, SLC6A1, SLC6A2, SLC6A3, SLC6A4, SLC6A5,
SLC6A8, SLC6A9, SLC7A10, SLC7A8, SLC9A1, SLC9A6, SLITRK1, SLITRK6, SMAD3, SMAP1, SMN1, SMOC1, SMPD1, SMPDL3B, SNAI2, SNAP25, SNCA, SNIP1, SOBP, SOCS7, SOD2, SOX2, SP4, SPARC, SPNS1,
SPR, SPTBN4, SRGAP3, SRR, SSTR1, SSTR2, STARD10, STAU1, STEAP4, STON2, STX11, STX1A, SV2C, SYNGAP1, SYNPO, SYTL1, TAAR1, TACR1, TAL2, TBX10, TCF7L2, TERC, TGFB1, TGM1, TH,
THRB, TIMP3, TK2, TMC8, TMEM68, TMOD2, TMUB1, TNC, TNF, TNFAIP1, TNIK, TNNI3, TOM1L2, TOR1A, TP53, TPH2, TPP1, TRIB2, TRIB3, TRIM54, TRIP11, TRMT1L, TRPC3, TSC1, TSHZ3,
TTLL4, TTPA, TUBA1A, TUBB2B, TWIST2, UBE3A, UBR1, UCN2, UGT8, UNC5C, UNC79, USH1C, USH1G, USP2, USP42, VAMP1, VANGL2, VAT1L, VDR, VEGFA, VGF, VIM, VIPR1, VIPR2, VLDLR,
VNN1, VPS13A, WFS1, WHRN, WWTR1, XBP1, XIAP, XIRP2, ZC3HC1, ZDHHC13, ZDHHC17, ZEB1, ZFHX3, ZIC1, ZIC2

Link: http://www.informatics.jax.org/searches/Phat.cgi?id=MP:0003313
